# autoimmune polyendocrine syndrome

Organism: Rattus norvegicus
Source: Rat Genome Database disease ontology annotations
Evidence codes: IMP mutant phenotype; ISO sequence orthology

An autoimmune disease of endocrine system characterized by abnormal functioning of the immune system that causes auto-reactivity against endocrine organs.

Genes annotated directly (5):
- Aire (autoimmune regulator): IMP PMID:29959280; ISO from ClinVar PMID:10084559; ISO from CTD PMID:16982213 | susceptibility, ISO PMID:9921903
- Aire<em1Ang>: IMP PMID:29959280
- RT1-Bb (RT1 class II, locus Bb): susceptibility, ISO PMID:16254435
- RT1-Ba (RT1 class II, locus Ba): susceptibility, ISO PMID:12734793; ISO PMID:16254435
- RT1-Db1 (RT1 class II, locus Db1): susceptibility, ISO PMID:16254435

Further genes annotated to more specific terms (2):
- Gh1 (growth hormone 1)
- Ghrh (growth hormone releasing hormone)

Identifier: DOID:14040
Synonyms: AIRE deficiencies; AIRE deficiency; APECED; autoimmune polyendocrinopathies; autoimmune polyendocrinopathy; autoimmune polyendocrinopathy, candidiasis, ectodermal dystrophy
Parent terms: is a autoimmune disease of endocrine system
Child terms with annotated genes: autoimmune polyendocrine syndrome type 1 (3); autoimmune polyendocrine syndrome type 2 (3)
